Disease: maturity-onset diabetes of the young type 4
Species: Xenopus laevis
Database: Alliance of Genome Resources disease annotations
Description: A maturity-onset diabetes of the young that has material basis in mutation in the PDX1 gene on chromosome 13q12.2.
Identifier: DOID:0111103
Synonyms: maturity-onset diabetes of the young 4; maturity-onset diabetes of the young, type IV; MODY4; MODY, type 4
Parent terms: is a maturity-onset diabetes of the young
Evidence codes: IEA electronic annotation

Associated genes (2):
- pdx1.S (pancreatic and duodenal homeobox 1 S homeolog): implicated via orthology, IEA based on PDX1 (Hsa)
- pdx1.L (pancreatic and duodenal homeobox 1 L homeolog): implicated via orthology, IEA based on PDX1 (Hsa)
